Organism: Homo sapiens
Source: miEAA, GO Annotations indirect mature

microRNAs (15):
- hsa-miR-10b-5p
- hsa-miR-124-3p
- hsa-miR-16-5p
- hsa-miR-186-5p
- hsa-miR-26b-5p
- hsa-miR-335-5p
- hsa-miR-4258
- hsa-miR-4667-3p
- hsa-miR-4691-5p
- hsa-miR-5193
- hsa-miR-615-3p
- hsa-miR-6792-3p
- hsa-miR-6865-3p
- hsa-miR-7108-3p
- hsa-miR-99b-5p

microRNA set: zonula adherens maintenance (GO:0045218)
